eyelid development in camera-type eye
Mus musculus, Gene Ontology annotations

The progression of the eyelid in a camera-type eye from its formation to the mature state. The eyelid is a membranous cover that helps protect and lubricate the eye.

Identifier: GO:0061029
Parent terms: is a animal gross anatomical part developmental process; part of camera-type eye development
Aspect: biological process
Evidence codes: IEA electronic annotation; IGI genetic interaction; IMP mutant phenotype; ISO sequence orthology

Genes annotated directly (16):
- Egfr (epidermal growth factor receptor): acts upstream of or within, IGI with Sos1 PMID:9030684
- Grhl3 (grainyhead like transcription factor 3): acts upstream of or within, IMP PMID:21262862
- Hdac1 (histone deacetylase 1): involved in, IGI with Hdac2 PMID:21093383; IEA
- Hdac2 (histone deacetylase 2): involved in, IGI with Hdac1 PMID:21093383; IEA
- Inhba (inhibin beta-A): involved in, IGI with Inhbb PMID:14551263
- Jun (Jun proto-oncogene, AP-1 transcription factor subunit): acts upstream of or within, IMP PMID:25224220
- Kmt2c (lysine (K)-specific methyltransferase 2C): acts upstream of or within, IMP PMID:17021013
- Map3k1 (mitogen-activated protein kinase kinase kinase 1): acts upstream of or within, IMP (occurs in upper eyelid) PMID:23201579; IMP PMID:25224220
- Osr2 (odd-skipped related 2): involved in, IMP PMID:19389375
- Prickle1 (prickle planar cell polarity protein 1): involved in, IMP PMID:29450535
- Sos1 (SOS Ras/Rac guanine nucleotide exchange factor 1): acts upstream of or within, IGI with Egfr PMID:9030684
- Sox11 (SRY (sex determining region Y)-box 11): involved in, IMP PMID:15254231
- Srf (serum response factor): acts upstream of or within, IMP PMID:20047077
- Stra6 (stimulated by retinoic acid gene 6): involved in, ISO
- Tfap2a (transcription factor AP-2, alpha): involved in, IMP PMID:9811866
- Twist1 (twist basic helix-loop-helix transcription factor 1): involved in, IEA; ISO
